Organism: Sus scrofa
Source: Gene Ontology annotations
Aspect: cellular component
Evidence codes: IEA electronic annotation

Genes annotated directly (3):
- IL10 (interleukin 10): part of, IEA
- IL10RA: part of, IEA
- IL10RB: part of, IEA

GO term: interleukin-10 receptor complex
A protein complex that binds interleukin-10 (IL-10) and that consists of, at a minimum, a dimeric interleukin, an alpha and a beta chain as well as optional additional kinase subunits. The alpha chain binds IL-10 with high affinity and subsequently binds the common beta receptor chain that forms part of multiple interleukin receptors.
Identifier: GO:1905571
Synonyms: IL-10 receptor complex; IL-10-receptor complex; IL10 receptor complex; interleukin-10-receptor complex
Parent terms: is a signaling receptor complex
